Organism: Homo sapiens
Source: Harmonizome dataset Pathway Commons Protein-Protein Interactions
Set type: interacting protein
Association: protein-protein associations from low-throughput or high-throughput protein-protein interaction data
Measurement: association by data aggregation

Genes (4):
- NRP1 (neuropilin 1)
- NRP2 (neuropilin 2)
- PAK6 (p21 (RAC1) activated kinase 6)
- SEMA3A (semaphorin 3A)

Set: SEMA3B
sema domain, immunoglobulin domain (Ig), short basic domain, secreted, (semaphorin) 3B. The protein encoded by this gene belongs to the class-3 semaphorin/collapsin family, whose members function in growth cone guidance during neuronal development. This family member inhibits axonal extension and has been shown to act as a tumor suppressor by inducing apoptosis. Alternative splicing of this gene results in multiple transcript variants. [provided by RefSeq, Feb 2014] (NCBI Entrez Gene Database, 7869)
Link: http://www.ncbi.nlm.nih.gov/gene/7869
